Organism: Homo sapiens
Source: Enrichr library ENCODE Histone Modifications 2015
Set type: genes marked by a histone modification in a cell type, from ChIP-seq
Resource: http://genome.ucsc.edu/ENCODE/downloads.html

Genes (2000):
SNORA70, MIR3913-2, RCAN2, ATP5MJ, SHBG, SGTA, GALK2, ERGIC3, H2BC7, SMCHD1, MBTD1, LRRC40, SNORA55, H4C9, SNORA67, COL4A5, USP8, FUNDC2, EBNA1BP2, RPL17, TSC22D3, NSMCE4A, ANTKMT, MAPKAPK5, EMILIN2,
WNT1, IZUMO4, VTI1A, MRGPRX1, JPX, CWC25, POLR2G, ENDOD1, DLEU7, SPTY2D1, GABARAPL2, CAMK2N2, LIPT1, GPR55, ELP1, SMIM7, IL6ST, MRPL12, MOGAT2, IDI1, TTI2, NEU1, NKAPD1, FANCG, METTL17,
RECQL, MIR4687, TMEM167B, COX11, PYY2, SNORA14A, KRR1, SYT5, MIR1238, FAM91A1, ANAPC16, DAPK3, SARS2, ERMAP, RAPGEFL1, ABCG5, KANSL2, MIR4493, TESK1, POLR2K, C14orf119, LPL, ZNF592, IRAK4, INO80B-WBP1,
CCDC28A, ESCO1, DBT, LRRC46, NBR1, EDC4, TLR10, STAM2, LGR6, CNOT10, AP3B1, CSPP1, MIR3165, PLEKHA8, LRRTM1, ACTR6, KLHL4, DDX50, SBNO1, SNORD51, PSMB7, CYRIA, SPG7, MFAP2, C5orf34,
GLT8D2, VSTM2L, LRBA, CASS4, MIR184, HBG1, MIR7-1, SEZ6, PPIEL, GPHA2, CEACAM5, MAK, STK33, NSA2, BOLA3-DT, PPOX, FAF1, H3C4, RAB15, ATP2C2, RAD51, RNF183, MPHOSPH8, SNRPB2, TMEM243,
SNORD78, MZF1, PIH1D2, LOC440288, UTP15, DAO, LOC100507250, MIR3155B, LINC00051, MAPKAPK5-AS1, C8orf44, TTLL6, DQX1, LRAT, DYRK1B, DENND2C, TRPM1, NUP54, CAPN3, FASTKD5, RAET1E, RPAP3, MIR181A2, GHRH, QPCTL,
TSPAN33, ZNF575, NMT1, HCFC1, MIR663A, IL6R, HTR2A, FBXO24, BSX, NTSR1, PABIR1, ZNF782, PCNA-AS1, FOXL2, KRT8, TMEM267, LPIN3, PRAF2, HSDL1, CNTFR, TSPAN1, FRG1BP, SEH1L, GOLT1B, ATXN1,
POFUT3, HNRNPA1P10, MTIF3, CAST, RPS10-NUDT3, MIR3648-1, TAF12, ZNF765, INO80, SNRPD2, SNORD59B, ZBTB45, GOPC, PCLAF, SNORD117, NR2C2AP, CPSF1, CFAP57, SPACA6, TPST1, MATN2, MPL, UQCR10, HIF1A-AS2, BSN,
CFAP206, H2BC13, MIR3687, SNORA10, GSR, TNS1, TCEA1, SNORD96A, H2BC17, SLC30A4, ZNFX1, LSM7, ILF2, GIMAP8, GTPBP4, CCL23, CRYBA2, RAB40C, CRB3, ATP8A2, RABAC1, MIR3654, SIGLEC7, LOC100130987, PPP2R5D,
PIGY, FLT3, RPL21P44, PTRH1, CARMIL1, YBEY, TMEM170B, TIGD2, MIR138-2, CLOCK, LUC7L, LHX6, LILRA4, HELB, MIR144, NKAIN1, ARHGAP12, ANKRD13C-DT, KLHDC2, ZFAND2B, BCAS3, HIGD2A, VPS54, DCBLD1, SLC27A4,
PAMR1, ZSWIM8, LOC646626, KLHDC10, LRRC70, C18orf32, ELP4, NSG1, DNAAF3, FOXO1, ELOF1, SFTPA2, LOC650368, DNAJC10, ELP3, RAB30, AGPAT1, SNORD11B, LOC100131138, LINC00111, MIR1248, RPS5, SUCLA2, RPL27, JAK1,
PRKD3, LOC338963, MIR1205, GNPNAT1, ZNF768, SEZ6L2, MIR549A, SLC26A5, POU4F3, TIMM8A, HEATR3, INO80B, TBCA, MIR589, SLC36A1, CASK, POLR3K, RAD9B, DDA1, RPL23A, LMLN, ARHGAP18, AIRE, SNORA23, NSUN2,
SHQ1, UPK2, GASK1B, TMEM92, COLEC11, SIGLEC1, TTC29, LOC388588, LRRC32, SNORD58B, STRIP2, TRIM2, RAVER1, GPR37L1, BICDL3P, FRMD7, LETMD1, KLHL36, ZWINT, ESM1, PHF20L1, RBM25, CENPQ, ORMDL2, LOC100131434,
CLPTM1, SNORA51, PQBP1, NPM3, UBOX5, SEC22C, COX5A, ACTR1A, FIGNL2, DDX42, TRAPPC13, RFXANK, LEO1, LOC150776, TRAPPC8, HNF1A-AS1, MMUT, TMED5, RBM10, PVALEF, INO80C, SCNM1, CHAF1A, NUDT22, DDOST,
MATCAP2, MPC2, RPL19, GPR151, KPNA2, RABEP2, STXBP4, ACTA1, SASS6, DDX19A, SCGN, ASB3, GPR139, HOMER3, SNORD1B, SNORD32A, ITLN2, ZNF789, CAT, TMED1, STOML2, ARFIP2, KNTC1, HP1BP3, PRMT2,
DAGLB, IMPACT, APCDD1L, SNORD1A, LOC646903, SRP54, SUMO3, OXA1L, NUP43, RPLP0, VCPIP1, TAF3, SLC25A24, DDB1, NPLOC4, KDM3B, LOC284801, E4F1, SDHD, ITPR2, MCUB, SUSD5, RBIS, CAPN13, DHX35,
PSMD13, RNF38, RASIP1, LOC100288974, HBP1, FAM53C, DACT3, RFX7, GYS1, IRAG1-AS1, PDCD10, OASL, PRIMA1, B3GNT3, NPR3, SPATA24, ZNF670-ZNF695, PKIB, TUBB3, CLCNKA, CYP3A5, CPSF4, SNORD79, TSGA10, RBSN,
TMEM59L, EHBP1, NOCT, BLM, USP15, CCT3, OR52B6, INSR, SERPINI1, MIR1307, MIR4284, EEIG2, ZNF784, HOXD9, AHNAK, RLIG1, SYDE2, XAB2, MDS2, PSMA3, TYW2, DNAJC25, STX12, CLU, LHFPL4,
ADORA2A, BEND6, LOC100506810, CDHR2, H2BC21, METTL25B, MAN2C1, SNORD59A, SPIRE2, CCL16, PRKCSH, ARGFXP2, ME3, MIR639, LOC493754, TMEM217, SDCCAG8, SIGLEC16, MVP, SNORD98, HTR7P1, MZT2B, NDUFV1, ULK3, SLC30A7,
H2BC11, PPID, P4HA3, ERCC6L2-AS1, ACTL6B, MIR3655, BANF1, AGBL5, SEC31A, UNC50, MIR4686, ERCC1, MFSD8, NHERF2, RBM8A, USF1, DYNLT2, RBM22, NKX3-1, DRC9, HYOU1, MIR4517, C1QTNF2, MASTL, VPS13B,
PRAMEF12, COX7B, CCIN, CLK4, ATP1A2, ZNF252P, H2AC21, TRPA1, HDGFL2, TMEM50A, LOC729911, KCNQ1OT1, TAF10, DCLRE1C, PCMT1, NRSN2, SNORD25, PANK4, OXNAD1, SNORD42A, RUBCNL, CSNK1G1, WDR73, SELENOS, SNORD34,
H3C2, MEX3B, ASIC1, RMRP, ATG2A, FAHD1, AKAIN1, WDR33, ADH7, BICD1, NUP107, PRKCG, EOLA2, FAM222B, BTBD7, PUS7L, DNAAF19, MIR648, GHRLOS, NHSL1-AS1, GPATCH3, ACOT9, LIN7C, AURKAIP1, RPL7,
COL1A2, EAPP, TUBGCP2, ZNF252P-AS1, CHD2, RBBP6, POLR1H, FBXO46, RSRC1, HYCC2, ANKRD49, LINC00469, AKAP5, TMEM86B, KRTAP5-2, GNAO1-AS1, CNPY4, GUCY1B2, RPL13A, TMEM72, SNORA5B, RANBP10, ATG4D, SNAPC5, KIAA0825,
PRKD1, SMG7, RAD23A, C1QTNF4, MRPL27, PSMB5, VPS4A, SCGB2A1, TEC, PIK3R2, SNORD15B, DDX52, SNX16, CETN3, COXFA4, PRPF4, GPM6B, ZNF79, PGAM2, ARIH2OS, RPL35A, ZFYVE21, GRPEL1, EPS15L1, H2BC8,
KRT6A, ANKHD1-EIF4EBP3, NOP16, MIR4521, HEATR5B, NECAP2, LOC100272228, LYPLA2, APTX, SVOP, MRPS18C, SEBOX, CYB561D2, ZSCAN22, UMPS, ARL6IP6, WASF2, H2AC20, EBF4, PTGES3, SUPT4H1, CACNB4, WDR89, DPH1, DCANP1,
SMAD5-AS1, ABITRAM, EID2B, GPATCH11, TOR2A, SNORD1C, RCC1, GINM1, XAGE5, THOC2, HNRNPA1, ANXA7, SCD5, ERP44, SARS1, RWDD4, RNASE4, PURA, HNRNPU, SNORD69, FAT2, PGRMC1, DRC10, RNU11, BRWD1-AS1,
PRSS48, FABP1, TLL2, ATOSB, SNORA3B, DDX1, MIR570, RCBTB1, TIMM10B, BDP1, DPY30, EDEM3, KCNRG, RGL2, MTX2, BRD1, TRMT112, TACR2, PPP1R13B, ZBTB3, SLC25A27, SMIM10L2B, CDC23, MIR4257, MIR4755,
TRAPPC11, CENPT, SLC45A2, PLAU, OR2D2, BCAS2, USO1, DCAF1, FBXW9, TMEM127, AAAS, PRKCI, TMEM120B, PRICKLE1, MIR3616, MFAP1, PLA2G12B, FKBP8, P2RY11, ACR, PMPCB, SNORD38A, MRPL49, PAFAH1B2, DNA2,
SNORD83A, INKA2, ZNF335, ZFAND1, OR1I1, RAB42, PDE5A, GSTCD, MYOM3, PNMA2, POP7, LHB, RPP38, LYSMD1, SNORA40, XRCC6, SAP130, SCGB2A2, PSMD3, PDXDC1, ANKRD13C, LOC100129027, PAQR5, MSLNL, DDX49,
EP400, SNORD81, C21orf91, LOC149773, MYORG, H4C4, GOSR2, ZNF263, CD2BP2, STIM1, CFAP100, RPS27L, ANO10, TBX19, TBC1D22B, MRE11, FNBP4, SESTD1, SPTLC1, SMU1, UGDH, MMP24, CBFA2T2, ISY1-RAB43, VWA8,
OCSTAMP, MYO7A, SNORA69, NEMP1, SRP19, JMJD1C, DNAJC8, IL1RAPL2, MED20, LOC100287765, BMS1, SNORA68, PPP3CB, GIMAP4, MIR4720, KAT5, TTLL3, CCDC47, FUT6, CSPG5, LOC285626, FAXC, SF3B5, CCDC3, STX11,
PDPN, CCNL2, STK39, GPRIN1, ATP5MG, LOC100130581, LGI3, ZNF12, BHLHE41, LOC100507567, GLS2, TNNI2, MAP4K2, H4C2, MIR4426, DNAJA3, TRAPPC1, CDK5R1, BCO2, TMEM119, NANOS1, MUCL1, MEA1, SMC2, TENT2,
CEP70, GPR50, F2RL1, KRIT1, HOXB13, RFNG, PI16, CYP39A1, SCGB1D2, YME1L1, MIR140, WDR7, WDR97, DCAF6, FBXL20, PCYT1B, EOLA1, HCG26, PRR5-ARHGAP8, ZNF136, TBCC, SNORA48, SKIL, MIR3198-1, LOC100130386,
TSFM, UROD, DLX6-AS1, UBAP1, SELENOT, ZNF92, ACOT13, S1PR1, MANBA, MGAT2, SVBP, MIR614, VSIG8, CEACAM3, ICAM4, TP53BP1, LRRC8B, LOC100505648, ABCG8, DUSP12, PSAT1, PPIG, RPUSD4, ANXA2R, HDAC1,
EIF2AK3, MATN4, ZNF767P, UTP18, INTS5, MIR4732, POLR1F, COX6A1, EIF1AX, SNORA66, PHACTR3, NCR2, CCNG1, CCN5, MED31, TEKT4, ABRAXAS1, TCAF1, PARD6A, SAV1, MON2, SMIM15, DOCK4, TKFC, RSRC2,
SCFD2, PRPF40A, YAE1, GNRH1, IL13RA1, MIR181B2, SLC33A1, KAT8, EIF2B3, LPIN2, SNORA64, GLRA3, CHAD, INVS, NFATC2, CCDC43, OAS3, ASH2L, NDUFAF6, LSM1, CENPK, LOC100506388, ABCA2, ZNF778, ELOVL2,
LYRM4, RRAD, LTN1, SNORD88A, SNORA7B, NOL9, ISL2, LARP7, ESYT1, TRMT61A, SNORD12C, BLVRB, IL17D, SLC25A6, PCYT1A, FLVCR1, THY1, UBL7, TGFB1, SNORD42B, P4HB, BORCS8, MESTIT1, GNRHR2, COPS4,
TPCN1, C4orf46, FBXO16, CEP76, TFPT, FARP2, CHST10, KIAA0319, MIR26B, RPUSD1, ZGPAT, C15orf40, PEX11B, GPR101, SNORD58C, DPP8, MUS81, ATP1A3, AP4S1, ARHGAP33, UBE2D3, TTC16, BAALC, ALG9, PAIP2,
UBR1, MIR3173, ARFIP1, IL21, LRRC55, FAM133B, ZNF3, LINC00526, NOVA2, EBP, SNORD18B, CDH4, RGS2, HAUS2, LMAN2L, TECR, DESI1, STX1A, FYTTD1, CYRIB, H2AC19, MIR133A1, KLC2, KLHL20, SARNP,
MOGAT3, PLA2G12A, EMILIN3, BAZ2B, ZGRF1, POLD1, NKAP, IGDCC4, HERC1, ERMARD, MIR1249, LEAP2, MRPL57, BDNF-AS, BCL7B, TUBB2A, LRCH4, TCEAL5, LONP2, PSMD9, MEF2B, NSRP1, LOC643770, BTF3L4, ZNF219,
CHAC1, SNORD58A, PUS10, MYL12B, RPS29, C16orf46, IER3, RNF146, RPF1, PRPF3, RHOBTB2, SNORD80, ZFAS1, ANKIB1, VSTM5, ANG, LOC646214, SAA3P, PITPNC1, UQCR11, TMEM174, PRPF31, SESN1, RPL13AP5, SNORD31,
EML6, DIMT1, SERPINA4, SWSAP1, KNSTRN, SMIM19, COPE, AUP1, SEMA6C, PHAX, RALGPS1, NUP133, SPTBN2, RNF5P1, ANAPC10, HEXD, SNORD138, NDUFA11, MAPRE1, PDE4A, ZNF251, UQCC3, RAB5IF, KLHDC3, TDP2,
GINS4, UQCRC2, C1orf21, IYD, ARL1, MIR3939, CPPED1, IQCH, AGO3, WDR13, LOC100507240, TMEM204, KNCN, CCNC, RAD51AP1, RPS13, PGLYRP2, LLPH, VPS51, LRRC57, DUSP11, STPG4, NCOR1, CHRNA7, PHOX2B,
PCDHGC5, C19orf73, CHD1, ETFDH, TBC1D25, MRTO4, SBDSP1, RAB3GAP1, C19orf33, NR2C2, PAX6, RBP2, TFIP11, RNF141, USP9X, RSPO1, TMC4, PKD1L2, NDUFB3, SLC38A3, IER5, SAA4, PHB2, SKA3, ANKRD29,
B3GAT2, SMPD4, MIR3676, BLOC1S4, KCNG3, RUFY3, ZMPSTE24, H2AC11, SH3GL3, TTC36, APOB, SNORD29, ACD, CDC26, SAR1B, TMEM209, CRIPT, LILRB2, H2AC13, IL10RA, EIF1AD, PPP6C, OSTC, CDK5RAP1, SLEAR,
ID2, MAP3K20, TPD52L2, PNMA1, MIR4694, SLC7A6, MIR22, MXD1, ERLEC1, UBL5, DLST, SSB, PDCL, SUPV3L1, PPIH, ECRG4, ENSA, SLC3A2, COL9A3, IKBKG, AQP6, SH3PXD2B, CLXN, NIPA2, SIPA1,
POP4, COPRS, METTL26, CLP1, SCNN1B, SNORD35A, BYSL, BMS1P4, SECISBP2, MIR622, EMC1, PROP1, GRWD1, OGN, SEC22A, THEM5, CCT2, KCNE1, PRDX5, ADAM17, LOC100293516, SECISBP2L, MIR4657, KLHL38, SERPINE3,
MIPEP, LOC339290, SRRM4, LOXL1, EFTUD2, IL20, MAD1L1, FOS, VEGFD, PSMA5, EGFL6, CDON, TTC22, STXBP3, MIR3913-1, RABGAP1L, TTPAL, HABP4, TRAIP, SENP5, ODAD3, NRN1L, CTSH, LARP1, MAP1S,
NGDN, TRPC1, CFAP410, ATXN7L3, MORC2, EIPR1, MIR1258, THEMIS2, DNTTIP2, IBTK, CHSY1, BAG4, ZKSCAN2, SNORD17, SYAP1, SNORA71A, GADD45B, PMS2P3, ANXA3, LOC285540, LOC100132774, IPO11, SYS1-DBNDD2, KLC3, MIR4638,
GPS1, SPPL2B, FBXO28, IMPA2, LOC100507173, PLA2G4B, CIMAP1D, TIGD3, ZNF791, KDF1, LOC100128531, MIR4690, GRM1, MRPS25, EIF3L, XPO6, CMC2, PACS2, TIMM17B, RPP38-DT, SEPSECS, TCL1B, SEC14L5, TYW5, ZNF521,
FBXO8, MRPS11, DBX1, MIRLET7E, SNORD4B, VMA21, RPL17-C18orf32, CDC27, RPS10, SHF, NUP205, MARCHF4, SNORD21, HES7, GAB3, ZNF14, HBS1L, PC, FERRY3, CA5BP1, ACIN1, SLC38A4, SNORD22, FHIP1A, MIR4783,
DCTPP1, GSDME, GBF1, KLF10, KLK10, SRCAP, SCARNA1, WNT7B, SPN, NAPG, TMEM18, POLB, PODNL1, ZNF473, DNAJC25-GNG10, ZNF385B, TIGAR, TIPE3, TUFT1, ASIC2, PITPNM1, SNAPC2, DLL4, LOC284933, ZFPM2,
ZC3H10, SNORD10, SIRAL1, FNDC5, TIGD4, MIR1914, ZNF394, SNORA33, RAB26, RIN1, SNORD30, OCA2, HEBP1, CBR3, SLC7A9, ACSBG1, CD8A, MPZL2, PPWD1, PIGH, IRF6, CNDP1, KLK4, LOC100506757, PTCD2,
FARS2, MIR3155A, RDH5, HCFC2, SNRPE, SNORA18, ERGIC2, MICU2, TBC1D31, ASPHD1, PEX13, IK, C2orf76, MRPS12, CALCA, TIPRL, FLJ36000, CEP350, LOC100126784, PASK, SBK1, MOS, KRTCAP2, SEC24A, GMPR,
SIKE1, ASL, RMND5B, FAM149B1, GALNT18, HYPK, LINS1, COPS2, SCGB2B2, C1orf198, DCXR, FAM3C, PRR12, SERINC1, MIR3184, CACNG6, SLC2A13, SNORA41, SPATA33, RD3, DARS2, KRT86, OGFOD3, NMU, FGF5,
TTC4, TFAM, CCDC107, REPS2, MIR1304, C8orf33, MOGS, ZNF670, SNORA63, SLC9A3-OT1, LHX4, TOMM6, EFNB3, SLC4A8, API5, RBL2, ABCC4, MAGI3, LINC00242, RAB35, PEX6, KIF26B, ERRFI1, SCARNA9L, SNORD99,
FAM169BP, ASB7, RNF112, KLHL3, NDUFA2, CPA5, ZNF17, NKRF, SLC47A2, ARL5A, ARL11, CNTROB, LGI4, CRISPLD2, MIR1276, TSSK1B, FST, ZNF277, CD55, EIF2B1, LRRC8D, KIAA0319L, TFB2M, CCDC18, POLR2B,
MED28, CACTIN, HPD, ERCC6L2, MRPS27, RPL5, TBX10, AP1G1, KIF2C, PXMP4, EMX2, THG1L, SYT2, MIR647, FOXL2NB, TMEM223, CHST12, PTGER2, STX2, WRAP53, CENPN, CYP4F12, MPP2, LOC100506428, SNORA81,
PSIP1, WBP2, MAIP1, APPBP2, UBB, CR1L, SNORA61, MRC2, ANKHD1, DEFB121, SLMAP, LOC100131096, LOC100505815, PPM1L, CYCS, ZNF215, DUS1L, SNORA72, TSLIG3B, ADGRD2, TOB2P1, SGIP1, MIR4468, CDC6, TM4SF4,
PSMD12, ARMH4, CHRNA5, TMEM31, CYB5R3, H2BC15, CFAP221, RAB5C, MICAL2, RAP2B, ADD2, AAGAB, MGC12916, SLC25A18, CCN4, TSPAN4, ARHGEF10L, SNORD33, ABCB6, DEFB1, LOC100506068, PLAT, RAB2B, CALB2, SNORD18A,
MRPS22, ARHGEF28, BCLAF3, TBP, ATAD1, ZBTB17, HSPA1L, DDIT3, GPC2, ZNF831, EMC4, OR51B4, MAL, SCG5, PRTG, SNORA53, HARBI1, GPAT3, ATP2B3, MIR125A, SRSF11, ZDHHC17, VPS37A, TRIP11, MED1,
CCDC138, ZNF2, FAM3A, CCDC157, SS18, VCL, RPS16, RBL1, RAB39A, MIR4461, FBXL19-AS1, DCD, TPD52, GFM2, PPFIA3, LOC100506233, CIAO1, FASTKD4, H2AC8, HELQ, MIR423, TUBGCP6, MLLT10P1, RP2, GCDH,
FARSA, INTS12, PPP1R7, SOAT1, C17orf100, LFNG, ING3, SMARCD1, CRX, COMMD10, POLR2L, CDCA3, MRPL53, ABCA7, REEP2, CHMP1A, ZNF317, MIR146B, AQR, TOX4, SCAP, WSB2, DNAJC16, LAMB3, LOC286083,
RCHY1, ACSL6, COX14, COMMD3, B3GALT4, CNST, SLC39A9, SLC25A44, PTPRU, ACHE, LINC00229, TMEM150C, MIR3193, PCOTH, DPYSL2, LOC100287792, POM121, PSMB1, PABPN1L, MMP28, KCNJ14, SNORA31, FREM3, TSPAN5, DDO,
GPR179, ANKRA2, MAP3K12, LMBR1, SIPA1L3, TRAPPC2, S1PR5, SNAPIN, NEUROG2, ACSS2, GLE1, SLC8B1, DLX3, RAB4B-EGLN2, DCAKD, AKR1A1, KCND1, TMEM221, RALBP1, H2AC15, AFG3L2, OR6A2, SNORD4A, TM4SF19, CDK16,
GTF2H3, ATP6V1E1, MRPL43, KATNA1, ILDR2, CTR9, ZDHHC23, NCAPD2, SEL1L, STIP1, CCDC149, TAF6, AP3S2, TMCO1, ISY1, MIR1322, TWNK, AQP8, PTDSS1, PNMA8B, SNORD18C, IL12B, FAF2, REP15, LOC728066,
RAB4B, MRPL46, FRG1, C11ORF48, ROCK1P1, NINJ1, PNP, TUT7, TFE3, SNRNP25, MC2R, NUP85, MIR129-1, MSH2, ASXL2, A4GALT, EME1, PET100, ANKRD42, EMC2, ZNF460, RAB3B, TRIM67, SAT1, UBLCP1,
PIGL, CC2D2A, PRM3, DHDDS, UGT3A2, FLCN, ARMC1, MIR301A, RAG1, FLJ36777, VESTAR, SLC6A6, ABCE1, GRN, WDR45B, BOLA3, APLP1, TPRKB, FAU, APBA1, NCCRP1, LOC100506083, B4GALNT3, IDE, DDI2,
COX7A2, ST3GAL3, TRIO, AGFG2, ZNF41, HTR6, MIR4273, FCER2, FGF8, WFDC5, CA5B, TFEB, SCARNA13, MIR4792, SNHG1, DPH3, MIR142, RUBCN, B2M, DUS3L, GATA6, SLF1, ATXN1L, NT5C2, TRMT13,
MED4, TIMCC, MIR3136, ORMDL3, TICRR, NEUROG3, NR4A3, NARF, SNHG3, SMC5, GPR148, NOL11, LINC00299, MRPL58, RBM5, RHOBTB1, LOC100506207, PGCKA1, ATP5PD, NRTN, ANKRD55, ARL5B, DMWD, LOC100505540, KIF20B,
POLR3A, GTF2F1, OXR1, MTRF1L, NRGN, TEKTIP1, TNKS, SNORD88B, ZNF318, TMEM179B, BRICD5, TIMM8B, OAS1, TREX1, RPGR, GFRA3, SLC17A8, PEX1, TMSB4X, C11orf16, PLXDC1, SNORA4, RNF144B, ZNF490, NPRL2,
NUP155, TRPT1, OGG1, BNIP1, COL6A1, MIR1282, NDUFS5, CHAMP1, BSN-DT, EMG1, C8orf44-SGK3, HTRA2, ZC3H13, LOC285547, TM4SF19-DYNLT2B, COA5, NXF4, MNAT1, LOC148696, SNORD124, UTP3, RNF31, COMMD3-BMI1, PTPN9, TIMM10,
ARFRP1, RPS6KB2, SPEF1, MED12L, VPS29, MYO10, FGFR1, TWF1, MIR451B, ANKRD6, CREB3L3, ERH, ASTL, SHC1, SNORD47, GAREM1, CNR1, LOC400620, TGM1, MTERF3, WNT9A, IQCN, NOSIP, GCC2, EEF1G,
MAP2K5, MRPL10, TDG, USP19, SNORD86, CLPX, KCNH1, GOLM2, CHCHD1, MIR4427, PIGF, PMVK, OFD1, KRT76, GRAMD2A, CAMSAP2, CORO6, CNTNAP2, MIR7-3HG, PIN1, MT1F, LACRT, ABL2, ZNF48, CNIH1,
SNORD38B, LOC100506649, DSCC1, CNOT7, NQO2, PRDM11, TREML1, CNNM4, CYB5R4, HIVEP1, LYSMD3, LOC388906, CD68, ZDHHC6, INSM2, CEP170, SYT11, THAP6, SLC35B3, PGM2, ZNF511, CX3CL1, ATG13, RBM48, COG3,
KCTD10, SLC5A5, SNORA74A, H2AC7, TEKT4P2, GFPT2, RGS9, PANK3, DNAJC18, BORCS8-MEF2B, FKRP, TNFSF4, ECD, AAMP, OR9K2, MIR4658, FKBP3, RAB11FIP1, LOC100507218, NOAZFP, CYP4F22, SNORA3A, MIR4727, PLA2G1B, CPA4,
MIR223, HBG2, MIR4434, THRAP3, MIR766, MPRIP, HECTD3, PTPRCAP, ERCC6L, GNB2, MIR451A, H2AC17, CISD2, SLC35H1, CENPL, CXADR, FDX2, CHMP1B, PPP1CA, LMTK3, SPTB, BACE1, DCTN6, EBAG9, MIR2114,
TRAPPC12, SART1, ACTL10, GANAB, NAPA, CNIH2, LOC84989, SNORD16, FA2H, KRABD4, ORC5, LINC00852, UGGT1, IMMP1L, WDR36, ERAL1, ACTG2, RNF168, CBX3P2, ZMAT2, LOC148413, ZRANB1, FLJ42393, DMPK, LOC100506409,
H4C8, VAX2, AHCTF1, PCGF1, EXOC2, ATG2B, UTP6, PROM1, FLJ41941, TRIM6-TRIM34, REM1, OST4, BIRC2, KCTD2, PFDN5, TPRG1L, MIR1324, EXO1, RP1L1, HMGN2, SCARNA15, GALT, PSMC6, PNRC2, TRIM37,
LAMA3, CEP44, COX6B1, CCNB1IP1, RPL22L1, CIC, SNORD87, USP54, SYS1, LOC100507462, CHTF18, LOC220729, NDUFB11, RTF1, BRMS1, SERPINB1, CBX5, CERS4, HAGH, NPL, HOXC11, CAPN14, ZNF770, MIR1539, TARBP2

Set: H4K20me1 K562 hg19
